PFOCR Pathways 2023
Organism: Homo sapiens
Source: Enrichr
Each entry lists genes read from a pathway figure of a published paper.

PMC5890151 F2: TGFB1, IL33, CXCL12, CCL4, CCL3, AREG, EGFR
PMC5891174 F3: RAD51, RIF1, LIG4, BRCA1, BRCA2
PMC5891886 F3: LCK, CDH1, SPHK1, RUNX1, BAX, TRIM28, MTOR, EGFR
PMC6770264 F1: BMP4, CXCL12, CD4, CXCR4, HGF
PMC5892988 F1: SMAD5, SMAD4, SMAD1, SMAD7, SMAD6
PMC5892988 F3: KIT, STAR, FSHR, BMP7, BMP15, BMP6
PMC5893168 F7: CAD, CXCR1, MPO, NEB, VCAM1, ICAM1
PMC5893285 F3: BAD, PTEN, BRAF, FYN, ELK1, SHE
PMC5893408 F1: S1PR2, S1PR1, PTEN, S1PR4, S1PR3, S1PR5
PMC5893867 F1: PRX, NLRP3, CD14, TLR4, TLR3
PMC5894198 F8: GDF15, CDK4, ERBB2, MYC, AKT1, CDK2
PMC5895694 F1: SMAD3, SMAD4, STAT3, IL6R, TGFBR1, TGFBR2
PMC5895746 F2: IL1B, MECP2, REST, MIA, IL1RAPL1, MTOR
PMC5896264 F1: EDA, MAL, RPE, GAPDH-PS15, CIT, TKT, GAPDH
PMC5896366 F2: ABCC4, EGF, ABCB1, ABCB1A, PTEN, EGFR, ABCG2
PMC2964873 F1: FOXA2, SIAH2, SOX9, PLOD2, HIF1A, HES6
PMC5897502 F1: LYN, SYK, PTPN22, PTEN, CSK
PMC5897904 F2: CRP, MAPKAPK2, SRF, FOS, TRAF2, TAB1
PMC6484007 F1: SHH, SMO, STIL, SUFU, MMUT, GLI1
PMC1698524 F5: TRADD, BAX, FADD, TNF, RAN
PMC5901475 F2: TGFB1, IL33, VDR, CCL22, CTLA4, MTOR, CCR4, FOXP3
PMC5901872 F2: ADH4, COX5A, COX17, ACO2, COX10
PMC7199713 F1: APC, XIAP, LRP6, BAX, TP53, LRP5, MTOR
PMC5902686 F7: AR, CAT, CFI, KLHL27, GAPDH-PS15, GIP, GAPDH
PMC5902714 F8: CYP27A1, GCA, GALR3, GALR2, HNF4A, CYP8B1, BAAT
PMC5902856 F4: TAFAZZIN, PGP, PDSS2, PRELP, CD36, PISD, PEMT
PMC5903700 F6: TPM2, PTEN, MTOR, ACTG2, TPT1
PMC5904076 F2: HSF1, ATM, HSPB1, ATR, ATRIP
PMC5904546 F5: HADHB, HADHA, ACSL1, ACSL5, ACAA2, HSD17B10
PMC5904546 F6: PFKFB2, TG, ALDOC, HK1, ALDOA
PMC4689482 F2: PTEN, ARID1A, BRAF, KRAS, MTOR
PMC5745708 F9: SOX2, IRS1, IGFBP6, MYOG, IGF1, NANOG, MTOR
PMC5905998 F1: PAICS, ATIC, PPAT, ASL, PDK1, MTOR
PMC5907676 F1: RHOA, APC, WIF1, SOSTDC1, PI3
PMC5907676 F3: TGFB1, SIAH1, GSK3B, MTOR, EZH2
PMC5908125 F9: SMAD3, SMAD2, SMAD4, MMP2, GLO1, VIM, MMP9
PMC5908872 F5: LYN, CDS1, BCR, BCL10, GRB2
PMC5909795 F2: LATS2, LATS1, TAFAZZIN, MST1, SAV1
PMC4317318 F2: APC, CD28, PTPN22, CTLA4, FOXP3
PMC5910288 F3: PRX, NAMPT, INA, CLOCK, SIRT3
